# ABarapaaa

Organism: Caenorhabditis elegans
Source: WormBase anatomy annotations

embryonic cell

Genes expressed here (5):
- nhr-2 (Nuclear hormone receptor family member nhr-2): uncertain, WBPaper00002779
- hcp-3 (Histone H3-like centromeric protein hcp-3): uncertain, WBPaper00005281
- elt-6 (Transcription factor elt-6): WBPaper00040986; WBPaper00004833
- hlh-2 (Helix-loop-helix protein hlh-2): WBPaper00002826
- egl-18 (Putative transcription factor egl-18): WBPaper00004833

Genes expressed here: WBPaper00040986 (18):
- B0310.2 (C2H2-type domain-containing protein;Putative zinc finger protein B0310.2)
- C25D7.10 (TPT domain-containing protein)
- C50F7.5 (Basic proline-rich protein)
- ceh-21 (Homeobox protein ceh-21)
- ceh-41 (Homeobox domain-containing protein)
- cep-1 (Transcription factor cep-1)
- cnd-1 (Neurogenic differentiation factor 1)
- dhhc-10 (Palmitoyltransferase)
- die-1 (C2H2-type domain-containing protein)
- eef-1A.1 (Elongation factor 1-alpha)
- egl-27 (Egg-laying defective protein 27;GATA-type domain-containing protein)
- lin-26 (Transcription factor lin-26)
- lsy-27 (Zinc finger protein lsy-27)
- myrf-2 (Myelin regulatory factor homolog 2, N-terminal)
- pbrm-1 (Bromo domain-containing protein;HMG box domain-containing protein)
- pha-4 (Defective pharyngeal development protein 4)
- saeg-2 (Suppressor of activated egl-4 protein 2)
- sup-37 (C2H2-type domain-containing protein)

Identifier: WBbt:0005860
Parent terms: is a embryonic cell
